# head development

Organism: Homo sapiens
Source: Gene Ontology annotations
Aspect: biological process
Further genes annotated only to more specific terms: 529
Evidence codes: IEA electronic annotation; IMP mutant phenotype; ISS sequence or structural similarity

The biological process whose specific outcome is the progression of a head from an initial condition to its mature state. The head is the anterior-most division of the body.

Genes annotated directly (11):
- OSR2 (odd-skipped related transciption factor 2): involved in, ISS
- CHD7 (chromodomain helicase DNA binding protein 7): involved in, IEA
- CCDC32 (coiled-coil domain containing 32): involved in, IMP PMID:32307552
- IL11RA (interleukin 11 receptor subunit alpha): involved in, IMP PMID:21741611
- SSBP3 (single stranded DNA binding protein 3): involved in, IEA
- LHX1 (LIM homeobox 1): involved in, ISS; IEA
- FLRT3 (fibronectin leucine rich transmembrane protein 3): involved in, ISS; IEA
- STRA6 (signaling receptor and transporter of retinol STRA6): involved in, IMP PMID:17273977
- WDR11 (WD repeat domain 11): involved in, ISS
- TRABD2A (TraB domain containing 2A): involved in, ISS
- LDB1 (LIM domain binding 1): involved in, IEA

Identifier: GO:0060322
Parent terms: is a animal gross anatomical part developmental process
Child terms with annotated genes: brain development (516); head morphogenesis (20); face development (23)
